microRNA set: S-adenosylmethionine biosynthetic process (GO:0006556)
Species: Homo sapiens
Database: miEAA, GO Annotations indirect mature

microRNAs (171):
hsa-let-7b-5p, hsa-miR-101-5p, hsa-miR-106b-5p, hsa-miR-1178-3p, hsa-miR-1185-5p, hsa-miR-1238-3p, hsa-miR-1249-5p, hsa-miR-125a-5p, hsa-miR-1260a, hsa-miR-1260b, hsa-miR-1273h-5p, hsa-miR-1276, hsa-miR-1297, hsa-miR-1298-3p, hsa-miR-1321, hsa-miR-1343-5p, hsa-miR-142-5p, hsa-miR-143-5p, hsa-miR-146b-3p, hsa-miR-149-3p, hsa-miR-155-5p, hsa-miR-186-5p, hsa-miR-188-3p, hsa-miR-193b-3p, hsa-miR-196b-5p,
hsa-miR-2052, hsa-miR-21-3p, hsa-miR-221-3p, hsa-miR-222-3p, hsa-miR-26a-5p, hsa-miR-26b-5p, hsa-miR-29b-1-5p, hsa-miR-30a-5p, hsa-miR-30b-3p, hsa-miR-3119, hsa-miR-3126-3p, hsa-miR-3133, hsa-miR-3155a, hsa-miR-3155b, hsa-miR-3156-3p, hsa-miR-3156-5p, hsa-miR-3160-5p, hsa-miR-3167, hsa-miR-3179, hsa-miR-3192-5p, hsa-miR-324-3p, hsa-miR-326, hsa-miR-329-3p, hsa-miR-335-5p, hsa-miR-340-5p,
hsa-miR-3613-3p, hsa-miR-362-3p, hsa-miR-3661, hsa-miR-3679-5p, hsa-miR-3689a-3p, hsa-miR-3689b-3p, hsa-miR-3689c, hsa-miR-3692-3p, hsa-miR-375-3p, hsa-miR-377-3p, hsa-miR-3911, hsa-miR-3936, hsa-miR-3941, hsa-miR-3944-5p, hsa-miR-423-3p, hsa-miR-424-3p, hsa-miR-4258, hsa-miR-4271, hsa-miR-4292, hsa-miR-4300, hsa-miR-4302, hsa-miR-4436b-5p, hsa-miR-4465, hsa-miR-4487, hsa-miR-4490,
hsa-miR-4510, hsa-miR-4535, hsa-miR-4643, hsa-miR-4653-3p, hsa-miR-4668-5p, hsa-miR-4691-5p, hsa-miR-4694-3p, hsa-miR-4716-3p, hsa-miR-4723-5p, hsa-miR-4725-3p, hsa-miR-4728-5p, hsa-miR-4732-3p, hsa-miR-4739, hsa-miR-4747-5p, hsa-miR-4756-5p, hsa-miR-4768-5p, hsa-miR-4774-5p, hsa-miR-4776-5p, hsa-miR-484, hsa-miR-485-3p, hsa-miR-492, hsa-miR-495-3p, hsa-miR-504-5p, hsa-miR-510-3p, hsa-miR-510-5p,
hsa-miR-512-5p, hsa-miR-5193, hsa-miR-5196-5p, hsa-miR-548aa, hsa-miR-548ap-3p, hsa-miR-548as-3p, hsa-miR-548at-3p, hsa-miR-548at-5p, hsa-miR-548ay-3p, hsa-miR-548c-3p, hsa-miR-548e-5p, hsa-miR-548t-3p, hsa-miR-5590-3p, hsa-miR-5591-5p, hsa-miR-5680, hsa-miR-5692a, hsa-miR-5697, hsa-miR-5698, hsa-miR-5701, hsa-miR-587, hsa-miR-603, hsa-miR-6127, hsa-miR-6129, hsa-miR-6130, hsa-miR-6131,
hsa-miR-6133, hsa-miR-627-3p, hsa-miR-631, hsa-miR-6499-3p, hsa-miR-6509-3p, hsa-miR-659-5p, hsa-miR-660-3p, hsa-miR-664a-3p, hsa-miR-670-3p, hsa-miR-6726-5p, hsa-miR-6732-3p, hsa-miR-6749-3p, hsa-miR-6777-3p, hsa-miR-6779-5p, hsa-miR-6780a-5p, hsa-miR-6780b-5p, hsa-miR-6783-5p, hsa-miR-6785-5p, hsa-miR-6791-5p, hsa-miR-6792-3p, hsa-miR-6794-5p, hsa-miR-6797-5p, hsa-miR-6799-5p, hsa-miR-6801-5p, hsa-miR-6809-3p,
hsa-miR-6823-5p, hsa-miR-6825-5p, hsa-miR-6833-3p, hsa-miR-6861-3p, hsa-miR-6864-5p, hsa-miR-6870-5p, hsa-miR-6883-5p, hsa-miR-6894-5p, hsa-miR-7106-5p, hsa-miR-7111-5p, hsa-miR-7151-3p, hsa-miR-7161-3p, hsa-miR-7515, hsa-miR-765, hsa-miR-7847-3p, hsa-miR-8485, hsa-miR-876-5p, hsa-miR-888-3p, hsa-miR-920, hsa-miR-92a-3p, hsa-miR-939-5p
